pharyngoconjunctival fever
Homo sapiens, Rat Genome Database disease ontology annotations

A viral infectious disease that results in infection located in pharynx or located in conjunctiva, has material basis in Human adenovirus 3 or 7, serotypes of Mastadenovirus blackbeardi, which are transmitted by droplet spread of respiratory secretions or transmitted by fomites. The infection has symptom fever, has symptom lymphadenopathy of the neck, and has symptom headache.

Identifier: DOID:13801
Synonyms: adenoviral pharyngoconjunctivitis; human adenovirus infection; pharyngo conjunctival fever
Parent terms: is a conjunctival disease; is a Adenoviridae Infections
Evidence codes: IEP expression pattern

Genes annotated directly (1):
- CRP (C-reactive protein): IEP PMID:17876605
